Organism: Homo sapiens
Source: Enrichr
Each entry lists human proteins that interact, or are predicted to interact, with a virus or viral protein.

Venezuelan equine encephalitis virus E2 envelope glycoprotein (gene: 26S mRNA): YWHAG, YWHAE, YWHAB, YWHAQ, GRB2, YWHAZ, YWHAH
Venezuelan equine encephalitis virus E3 envelope protein (gene: 26S mRNA): SMAD3, SRC, ARHGEF4, GRB2, ELAVL1, EGFR
Vesicular stomatitis Indiana virus nucleocapsid (N) protein: SRC, YWHAE, STAT1, STAT3, GRB2, ESR1, YWHAZ, YWHAH
West Nile virus H442 non-structural protein 1: YWHAG, YWHAE, YWHAB, YWHAQ, SFN, YWHAZ, YWHAH
West Nile virus H442 pre-membrane protein: SRC, STAT1, BAG3, STAT3, GRB2
West Nile virus H442 non-structural protein 2B: SRC, STAT1, CSNK2A1, STAT3, EP300, ARHGEF4, GRB2
West Nile virus SA381/00 pre-membrane protein: SRC, STAT1, BAG3, STAT3, GRB2
West Nile virus SA381/00 non-structural protein 2B: SRC, STAT1, CSNK2A1, STAT3, EP300, ARHGEF4, GRB2
West Nile virus SA381/00 non-structural protein 1: YWHAG, YWHAE, YWHAB, YWHAQ, SFN, YWHAZ, YWHAH
West Nile virus SA93/01 non-structural protein 2B: SRC, STAT1, CSNK2A1, STAT3, EP300, ARHGEF4, GRB2
West Nile virus SA93/01 pre-membrane protein: SRC, STAT1, BAG3, STAT3, GRB2
West Nile virus SA93/01 non-structural protein 1: YWHAG, YWHAE, YWHAB, YWHAQ, SFN, YWHAZ, YWHAH
West Nile virus SPU116/89 non-structural protein 2B: SRC, STAT1, CSNK2A1, STAT3, EP300, ARHGEF4, GRB2
West Nile virus SPU116/89 pre-membrane protein: SRC, STAT1, BAG3, STAT3, GRB2
West Nile virus SPU116/89 non-structural protein 1: YWHAG, YWHAE, YWHAB, YWHAQ, SFN, YWHAZ, YWHAH
West Nile virus lineage 1 nonstructural protein NS1 (gene: flavivirus polyprotein): YWHAG, YWHAE, YWHAB, YWHAQ, SFN, YWHAZ, YWHAH
West Nile virus lineage 1 nonstructural protein NS2B (gene: flavivirus polyprotein): SRC, STAT1, CSNK2A1, STAT3, EP300, ARHGEF4, GRB2
West Nile virus lineage 1 protein pr (gene: flavivirus polyprotein): SRC, STAT1, BAG3, STAT3, GRB2
West Nile virus lineage 1 nonstructural protein NS1 prime (gene: flavivirus polyprotein): YWHAG, YWHAE, YWHAB, YWHAQ, SFN, YWHAZ, YWHAH
West Nile virus lineage 2 nonstructural protein NS2B (gene: flavivirus polyprotein): SRC, STAT1, STAT3, EP300, ARHGEF4, GRB2, B2M
West Nile virus lineage 2 protein pr (gene: flavivirus polyprotein): SRC, STAT1, BAG3, STAT3, GRB2
West Nile virus lineage 2 nonstructural protein NS1 prime (gene: flavivirus polyprotein): YWHAG, YWHAE, YWHAB, YWHAQ, SFN, YWHAZ, YWHAH
West Nile virus lineage 2 nonstructural protein NS1 (gene: flavivirus polyprotein): YWHAG, YWHAE, YWHAB, YWHAQ, SFN, YWHAZ, YWHAH
Western equine encephalitis virus E3 protein: SMAD3, SRC, ARHGEF4, TERF1, GRB2, ELAVL1, TERF2, EGFR
Yaba monkey tumor virus 135R: YWHAG, YWHAE, YWHAB, YWHAQ, SFN, YWHAZ, YWHAH
Yaba monkey tumor virus putative metalloprotease: PCNA, NPM1, SRC, STAT1, STAT3, BRCA1, GRB2, ELAVL1
Yaba monkey tumor virus 83R: VCP, YWHAE, CTNNB1, YWHAQ, TAP2, GRB2, YWHAZ
Yaba monkey tumor virus 90L: YWHAG, YWHAE, YWHAB, YWHAQ, SFN, YWHAZ, YWHAH
Yaba-like disease virus 137R protein (gene: 137R): SRC, STAT1, STAT3, BRCA1, GRB2, ESR1, SIRT1
Yaba-like disease virus 83R protein (gene: 83R): PCNA, VCP, YWHAE, CTNNB1, YWHAQ, GRB2, YWHAZ
Yaba-like disease virus 116R protein (gene: 116R): PCNA, RB1, RBL1, RBL2, POLR2L
Yaba-like disease virus 76R protein (gene: 76R): YWHAG, YWHAE, YWHAB, YWHAQ, SFN, YWHAZ, YWHAH
Zaire ebolavirus nucleoprotein (gene: NP): SRC, STAT1, STAT3, ARHGEF4, CLTC, ATM, GRB2
Zika virus protein pr (gene: flavivirus polyprotein): SRC, STAT1, BAG3, STAT3, GRB2
Zika virus nonstructural protein NS1 (gene: flavivirus polyprotein): YWHAG, YWHAE, YWHAB, YWHAQ, SFN, YWHAZ, YWHAH

Collection: Virus-Host PPI P-HIPSTer 2020
